# 3-amino-1,2,4-triazole

Organism: Homo sapiens
Source: DSigDB
Evidence: PubChem bioassay activity

Targets (1):
- ESR1 (estrogen receptor 1): Potency 61.1306 uM
